# negative regulation of heterotypic cell-cell adhesion

Organism: Gallus gallus
Source: Gene Ontology annotations
Aspect: biological process
Evidence codes: IEA electronic annotation

Any process that stops, prevents, or reduces the frequency, rate, or extent of heterotypic cell-cell adhesion.

Genes annotated directly: involved in, IEA (5):
A0A8V0YHD2 ADIPOQ APOA1 IL10 WNK1

Identifier: GO:0034115
Parent terms: is a negative regulation of cell-cell adhesion; is a regulation of heterotypic cell-cell adhesion; is a regulation of cell-cell adhesion involved in gastrulation
Regulates: negatively regulates heterotypic cell-cell adhesion
